# HOGA1

Organism: Homo sapiens
Source: miEAA, miRTarBase mature

microRNAs (7):
hsa-miR-3190-5p hsa-miR-3926 hsa-miR-433-5p hsa-miR-548s hsa-miR-6771-3p hsa-miR-6849-3p hsa-miR-92a-3p
